Organism: Homo sapiens
Source: miEAA, NPInter mature

microRNAs (4):
hsa-miR-299-3p, hsa-miR-374a-3p, hsa-miR-374b-3p, hsa-miR-410-3p

microRNA set: KIF18A
